# Cotinine glucuronide

Organism: Homo sapiens
Source: Harmonizome dataset HMDB Metabolites of Enzymes
Set type: metabolite
Association: protein-metabolite associations by manual literature curation
Measurement: association by literature curation

Genes (18):
- GUSB (glucuronidase beta)
- UGT1A1 (UDP glucuronosyltransferase family 1 member A1)
- UGT1A10 (UDP glucuronosyltransferase family 1 member A10)
- UGT1A3 (UDP glucuronosyltransferase family 1 member A3)
- UGT1A4 (UDP glucuronosyltransferase family 1 member A4)
- UGT1A5 (UDP glucuronosyltransferase family 1 member A5)
- UGT1A6 (UDP glucuronosyltransferase family 1 member A6)
- UGT1A7 (UDP glucuronosyltransferase family 1 member A7)
- UGT1A8 (UDP glucuronosyltransferase family 1 member A8)
- UGT1A9 (UDP glucuronosyltransferase family 1 member A9)
- UGT2A1 (UDP glucuronosyltransferase family 2 member A1 complex locus)
- UGT2A3 (UDP glucuronosyltransferase family 2 member A3)
- UGT2B11 (UDP glucuronosyltransferase family 2 member B11)
- UGT2B15 (UDP glucuronosyltransferase family 2 member B15)
- UGT2B17 (UDP glucuronosyltransferase family 2 member B17)
- UGT2B28 (UDP glucuronosyltransferase family 2 member B28)
- UGT2B4 (UDP glucuronosyltransferase family 2 member B4)
- UGT2B7 (UDP glucuronosyltransferase family 2 member B7)

Link: http://www.hmdb.ca/metabolites/HMDB01013
